Organism: Mus musculus (genes given as human orthologs)
Source: Harmonizome dataset MPO Gene-Phenotype Associations
Set type: phenotype
Association: gene-phenotype associations from phenotyping studies of knockout mice
Measurement: association by various assays depending on phenotype

Genes (10):
- GFRA1 (GDNF family receptor alpha 1)
- DLX2 (distal-less homeobox 2)
- GDNF (glial cell derived neurotrophic factor)
- NRTN (neurturin)
- RET (ret proto-oncogene)
- MYH11 (myosin heavy chain 11)
- NTSR1 (neurotensin receptor 1)
- SMTN (smoothelin)
- GUCY1B1 (guanylate cyclase 1 soluble subunit beta 1)
- GFRA2 (GDNF family receptor alpha 2)

Gene set: intestinal hypoperistalsis
Link: http://www.informatics.jax.org/searches/Phat.cgi?id=MP:0003290
